MINK1
Homo sapiens, Harmonizome dataset KEA Substrates of Kinases

misshapen-like kinase 1. This gene encodes a serine/threonine kinase belonging to the germinal center kinase (GCK) family. The protein is structurally similar to the kinases that are related to NIK and may belong to a distinct subfamily of NIK-related kinases within the GCK family. Studies of the mouse homolog indicate an up-regulation of expression in the course of postnatal mouse cerebral development and activation of the cJun N-terminal kinase (JNK) and the p38 pathways. Alternative splicing occurs at this locus and four transcript variants encoding distinct isoforms have been identified. [provided by RefSeq, Jul 2008] (NCBI Entrez Gene Database, 50488)

Link: http://www.ncbi.nlm.nih.gov/gene/50488
Set type: kinase
Association: substrate-kinase associations from low-throughput or high-throughput phosphoproteomics data
Measurement: association by data aggregation

Genes (13):
- KIFAP3 (kinesin associated protein 3)
- PKP4 (plakophilin 4)
- YWHAZ (tyrosine 3-monooxygenase/tryptophan 5-monooxygenase activation protein zeta)
- YWHAB (tyrosine 3-monooxygenase/tryptophan 5-monooxygenase activation protein beta)
- ABI1 (abl interactor 1)
- MAPK14 (mitogen-activated protein kinase 14)
- SPTBN2 (spectrin beta, non-erythrocytic 2)
- TUBA1B (tubulin alpha 1b)
- NEFM (neurofilament medium chain)
- MAP1B (microtubule associated protein 1B)
- ACTA2 (actin alpha 2, smooth muscle)
- CALM3 (calmodulin 3)
- CASKIN1 (CASK interacting protein 1)
